Organism: Danio rerio
Source: Gene Ontology annotations
Aspect: molecular function
Evidence codes: IEA electronic annotation; ISS sequence or structural similarity

Genes annotated directly (1):
- polb (polymerase (DNA directed), beta): enables, ISS; IEA

GO term: 5'-deoxyribose-5-phosphate lyase activity
Catalysis of the reaction: a 5'-end 2'-deoxyribose-2'-deoxyribonucleotide-DNA = (2E,4S)-4-hydroxypenten-2-al-5-phosphate + a 5'-end 5'-phospho-2'-deoxyribonucleoside-DNA + H+.
Identifier: GO:0051575
Synonyms: 5'-deoxyribose phosphate activity
Parent terms: is a carbon-oxygen lyase activity; is a catalytic activity, acting on DNA
